Organism: Homo sapiens
Source: miEAA, miRTarBase mature

microRNAs (26):
hsa-miR-3617-3p, hsa-miR-3123, hsa-miR-6892-3p, hsa-miR-3919, hsa-miR-26b-5p, hsa-miR-1827, hsa-miR-1910-3p, hsa-miR-4649-3p, hsa-miR-889-3p, hsa-miR-302a-5p, hsa-miR-545-3p, hsa-miR-4469, hsa-miR-3612, hsa-miR-642a-5p, hsa-miR-4720-3p, hsa-miR-2276-5p, hsa-miR-483-3p, hsa-miR-6511a-5p, hsa-miR-302f, hsa-miR-650, hsa-miR-5583-3p, hsa-miR-6771-3p, hsa-miR-1247-3p, hsa-miR-4804-3p, hsa-miR-219b-3p,
hsa-miR-4517

microRNA set: CTSV
